Decreased Primordial Ovarian Follicle Number MP:0011121
Mus musculus, Enrichr library MGI Mammalian Phenotype Level 4 2024

Set type: genes associated with a phenotype
Resource: http://www.informatics.jax.org/

Genes (27):
- Amh (anti-Mullerian hormone)
- Bcl2l1 (BCL2-like 1)
- Bmi1 (Bmi1 proto-oncogene, polycomb ring finger)
- Cpeb3 (cytoplasmic polyadenylation element binding protein 3)
- Crybb2 (crystallin, beta B2)
- Esr1 (estrogen receptor 1 (alpha))
- Ezhip (EZH inhibitory protein)
- Gclm (glutamate-cysteine ligase, modifier subunit)
- Gmnc (geminin coiled-coil domain containing)
- Hsf2bp (heat shock transcription factor 2 binding protein)
- Kit (Kit proto-oncogene receptor tyrosine kinase)
- Lhx8 (LIM homeobox protein 8)
- Lin28a (lin-28 homolog A)
- Mcm9 (minichromosome maintenance 9 homologous recombination repair factor)
- Mei4 (meiotic double-stranded break formation protein 4)
- Nfe2l2 (nuclear factor, erythroid derived 2, like 2)
- Rec114 (REC114 meiotic recombination protein)
- Rspo1 (R-spondin 1)
- Safb (scaffold attachment factor B)
- Scaper (S phase cyclin A-associated protein in the ER)
- Smpd3 (sphingomyelin phosphodiesterase 3, neutral)
- Spo11 (SPO11 initiator of meiotic double stranded breaks)
- Sycp2l (synaptonemal complex protein 2-like)
- Taf4b (TATA-box binding protein associated factor 4b)
- Tmco1 (transmembrane and coiled-coil domains 1)
- Top6bl (TOP6B like initiator of meiotic double strand breaks)
- Trp73 (transformation related protein 73)
